Transcription factor: nhr-23 (Nuclear hormone receptor family member nhr-23)
Species: Caenorhabditis elegans
Database: TransmiR v3, ChIP-seq

Level 1: binding at a predicted promoter (23):
cel-mir-1824, cel-mir-1829b, cel-mir-1830, cel-mir-2216, cel-mir-2221, cel-mir-230, cel-mir-243, cel-mir-246, cel-mir-249, cel-mir-269, cel-mir-354, cel-mir-356a, cel-mir-4929, cel-mir-51, cel-mir-52, cel-mir-53, cel-mir-5547, cel-mir-5549, cel-mir-5550, cel-mir-60, cel-mir-73, cel-mir-74, cel-mir-790

Level 2: binding at a promoter supported by high-throughput data (12):
cel-mir-2215 cel-mir-228 cel-mir-229 cel-mir-47 cel-mir-54 cel-mir-55 cel-mir-5551 cel-mir-56 cel-mir-64 cel-mir-65 cel-mir-66 cel-mir-79
